Organism: Drosophila melanogaster
Source: FlyEnrichr library GO Biological Process GeneRIF
Set type: genes linked to the term through PubMed papers that mention both

Genes (23):
Atg9, ato, BEAF-32, CYLD, dome, E2f1, Egfr, et, eya, HmgD, hop, hpo, mir-11, mir-998, Mkp3, Pkn, Ptp61F, slmb, Smurf, Socs36E, tay, Traf6, wdp

Gene list: negative regulation of protein kinase activity (GO:0006469)
